GOBP_REGULATION_OF_RAB_PROTEIN_SIGNAL_TRANSDUCTION
Mus musculus, MSigDB 2026.2.Mm, GO biological process

regulation of Rab protein signal transduction

Exact source: GO:0032483

Members (7):
Dennd1a Dennd3 Dennd4a Dennd4b Dennd4c Madd Sgsm3
